# negative regulation of protein sumoylation (GO:0033234)

Organism: Homo sapiens
Source: miEAA, GO Annotations indirect mature

microRNAs (163):
hsa-miR-101-3p, hsa-miR-10a-5p, hsa-miR-122-5p, hsa-miR-1226-3p, hsa-miR-122b-5p, hsa-miR-124-3p, hsa-miR-1243, hsa-miR-125b-5p, hsa-miR-1261, hsa-miR-1262, hsa-miR-129-5p, hsa-miR-1302, hsa-miR-132-3p, hsa-miR-135b-3p, hsa-miR-142-3p, hsa-miR-148b-3p, hsa-miR-150-3p, hsa-miR-155-5p, hsa-miR-15b-5p, hsa-miR-16-5p, hsa-miR-181a-5p, hsa-miR-183-3p, hsa-miR-184, hsa-miR-186-5p, hsa-miR-18a-5p,
hsa-miR-1976, hsa-miR-199a-5p, hsa-miR-200a-3p, hsa-miR-200a-5p, hsa-miR-203a-3p, hsa-miR-21-5p, hsa-miR-2113, hsa-miR-214-3p, hsa-miR-221-3p, hsa-miR-222-3p, hsa-miR-26b-5p, hsa-miR-30a-5p, hsa-miR-3122, hsa-miR-3133, hsa-miR-3144-3p, hsa-miR-3162-3p, hsa-miR-3190-5p, hsa-miR-320a-3p, hsa-miR-331-3p, hsa-miR-335-5p, hsa-miR-340-3p, hsa-miR-342-3p, hsa-miR-34a-3p, hsa-miR-34a-5p, hsa-miR-34b-3p,
hsa-miR-34b-5p, hsa-miR-34c-3p, hsa-miR-3672, hsa-miR-3674, hsa-miR-3688-5p, hsa-miR-370-3p, hsa-miR-3714, hsa-miR-375-3p, hsa-miR-377-5p, hsa-miR-382-5p, hsa-miR-3910, hsa-miR-3913-5p, hsa-miR-3926, hsa-miR-3929, hsa-miR-3973, hsa-miR-4252, hsa-miR-4254, hsa-miR-4255, hsa-miR-4257, hsa-miR-4279, hsa-miR-4298, hsa-miR-4308, hsa-miR-4421, hsa-miR-4433a-3p, hsa-miR-4438,
hsa-miR-4463, hsa-miR-4474-3p, hsa-miR-4478, hsa-miR-450a-1-3p, hsa-miR-4536-5p, hsa-miR-455-3p, hsa-miR-4683, hsa-miR-4695-5p, hsa-miR-4701-3p, hsa-miR-4719, hsa-miR-4722-3p, hsa-miR-4722-5p, hsa-miR-4765, hsa-miR-4768-3p, hsa-miR-4786-5p, hsa-miR-4793-3p, hsa-miR-4797-5p, hsa-miR-485-5p, hsa-miR-495-5p, hsa-miR-5010-3p, hsa-miR-504-5p, hsa-miR-505-3p, hsa-miR-506-3p, hsa-miR-506-5p, hsa-miR-512-5p,
hsa-miR-520g-3p, hsa-miR-520h, hsa-miR-532-3p, hsa-miR-542-3p, hsa-miR-544a, hsa-miR-548l, hsa-miR-548u, hsa-miR-5580-3p, hsa-miR-5586-3p, hsa-miR-5680, hsa-miR-5690, hsa-miR-5699-3p, hsa-miR-582-3p, hsa-miR-589-5p, hsa-miR-607, hsa-miR-6086, hsa-miR-624-3p, hsa-miR-648, hsa-miR-6499-3p, hsa-miR-6513-3p, hsa-miR-6513-5p, hsa-miR-6516-5p, hsa-miR-660-3p, hsa-miR-665, hsa-miR-6727-3p,
hsa-miR-6732-3p, hsa-miR-6736-5p, hsa-miR-6742-3p, hsa-miR-6747-3p, hsa-miR-6748-3p, hsa-miR-6776-5p, hsa-miR-6806-5p, hsa-miR-6807-5p, hsa-miR-6808-5p, hsa-miR-6827-3p, hsa-miR-6840-3p, hsa-miR-6849-3p, hsa-miR-6851-5p, hsa-miR-6864-3p, hsa-miR-6880-5p, hsa-miR-6884-5p, hsa-miR-6893-5p, hsa-miR-7108-5p, hsa-miR-7161-5p, hsa-miR-744-5p, hsa-miR-759, hsa-miR-7846-3p, hsa-miR-7847-3p, hsa-miR-7849-3p, hsa-miR-7977,
hsa-miR-8062, hsa-miR-873-3p, hsa-miR-875-5p, hsa-miR-885-5p, hsa-miR-887-5p, hsa-miR-890, hsa-miR-891a-3p, hsa-miR-9-5p, hsa-miR-92a-3p, hsa-miR-92b-3p, hsa-miR-92b-5p, hsa-miR-940, hsa-miR-98-5p
